Phenotype: philtrum hypoplasia
Species: Mus musculus
Database: Mouse Genome Informatics, Mammalian Phenotype annotations of single-gene genotypes
Description: decrease in the number of normal cells in normal arrangement in the philtrum, typically resulting in decreased size
Identifier: MP:0012258
Synonyms: hypoplastic philtrum
Parent terms: is a abnormal philtrum morphology

Genes whose perturbation gives this phenotype (2):
- Tgif1 (TGFB-induced factor homeobox 1): Tgif1<tm1Ychn>/Tgif1<+> PMID:17082251
- Disp1 (dispatched RND transporter family member 1): Disp1<tm1Amc>/Disp1<tm1Amc> PMID:15269168
